Organism: Homo sapiens
Source: SynGO expert annotations, shown on human orthologs

Genes annotated directly (4):
- AP3M1 (adaptor related protein complex 3 subunit mu 1): (Cultured neurons, Antibody, Confocal) PMID 27568566
- RAB11A (RAB11A, member RAS oncogene family): (Cultured neurons, Over-expression, Confocal) PMID 26565907
- SNX27 (sorting nexin 27): (Cultured neurons, Over-expression, Antibody, Confocal) PMID 24458027
- VPS26B (VPS26 retromer complex component B): (Cultured neurons, Over-expression, Antibody, Confocal, Electron Microscopy) PMID 34965419

Further genes annotated to more specific terms (7):
ABHD17A, ABHD17B, MYO5B, RAB11FIP3, STX12, TFRC, TMUB1

Synaptic term: postsynaptic recycling endosome
Identifier: GO:0098837
Parent terms: under postsynaptic endosome
Child terms with annotated genes: postsynaptic recycling endosome membrane (7)
